GO term: startle response
Species: Gallus gallus
Database: Gene Ontology annotations
Description: An action or movement due to the application of a sudden unexpected stimulus.
Identifier: GO:0001964
Parent terms: is a response to external stimulus; is a neuromuscular process
Aspect: biological process
Evidence codes: IEA electronic annotation

Genes annotated directly: involved in, IEA (4):
LOC121110414, GLRB, NPR2, KCNA1
